epididymis
Homo sapiens, TISSUES (Jensen lab), knowledge channel; confidence from 1 to 5

A system of ductules emerging posteriorly from the testis that holds sperm during maturation and that forms a tangled mass before uniting into a single coiled duct which is continuous with the vas deferens.

Identifier: BTO:0000408
Parent terms: is a internal male genital organ
Aspect: BrendaTissueOBO

Genes annotated directly: confidence 4, UniProtKB-RC (43):
ADAM28, ADAM7, ADGRG2, BSPH1, BTRC, CAMP_HUMAN, CAND2, CD52, CLPSL1, DCXR, DEFB105A, DEFB105B, DEFB106A, DEFB106B, DEFB118, DEFB126, DEFB132, DHDDS, ECHDC1, EDDM3A, EDDM3B, EEF1AKMT1, EPPIN, EPPIN-WFDC6, EXOC3,
GNA15, GPX5, NMBR, NPC2, NTN1, PFN1, PRAP1, PSD3, RNASE9, ROMO1, SEPTIN11, SPINK2, SPINT3, SPINT4, TAGLN2, TEDDM1, UBE2NL, WFDC2
